ZNF468 (zinc finger protein 468)
Homo sapiens, ChEA3 tissue library, fibroblast

Content: genes co-expressed with the factor in samples of this tissue

Co-expressed genes (300):
MAK, RPS3AP40, GOLGA6L22, CTB-1048E9.7, IL40, FCRL1, AC010886.2, USHBP1, RP11-713H12.1, SHISAL2A, ANOS2P, DIP2A, WDR17, AC009961.2, AIM2, SLC4A5, RPS6KA3, CEP250, RP11-7G12.1, TRIT1, MCCC2, ADGRG4, ZNF583, RP11-555K12.1, RPL23AP21,
DRC7, DNAAF6, PNPLA1, CHRNA7, ATP1A2, MED15P9, TEX13C, FTLP10, AC007969.5, PRR13P5, IFNLR1, GYG2, C8orf74, RTN3P1, LRRC77P, ZNF721, MACROH2A1, AC016691.2, IL2RA, TINCR, TPT1P6, SEPTIN12, PXYLP1, RILPL2, RPL7P41,
GALR1, SLC25A4, DRAXIN, TMEM134, NPIPA2, ZNF554, DNAJC7, LUC7L, FLCN, MRPS33, GLB1L2, NFAM1, MISO1, CPAMD8, EXOC5, ZBTB8A, B3GNT4, TM4SF19, CCDC158, VMAC, RPL37P6, ACACB, ZSWIM7, DSTYK, GNPTG,
HMGB1P8, ZNG1F, GNAL, SMIM11B, BARX2, CARF, GAPDHP66, MTND5P10, TMEM91, DENND5B, PPP1R2P5, PAPOLA, AUTS2, ZNF492, AMD1P4, ZNF737, SULT1C4, MISP, LONP2, MTATP6P27, DNAJC5G, CEP19, SPESP1, SCML4, WHAMM,
RP11-548H18.2, OVOS2P, CATSPERB, LRRC57, RNASEK-C17orf49, PMS2CL, GSDMA, MTCO1P22, NME9, FTLP3, SRPK3, DHODH, OR7E13P, SANBR, PRDM5, AL354828.1, UPF3AP3, MMP23B, SPACA9, TMX2, GTF2IP11, DOC2B, TUBG2, PDHX, HPSE,
AC078899.4, ASPSCR1, ZNF677, RP11-286H14.1, ZNF844, RPP30, CMTM2, CMBL, POC1B, ARHGAP42P4, FAR2P3, ATP6V0A2, SETD4, UNC13C, SLC44A3-AS1, BCL7A, TANGO2, CA6, MTND6P3, KIF6, RSU1P2, DGKH, LRG1, MAPK13, SYNE4,
CHURC1-FNTB, ZKSCAN3, RTBDN, CTC-454I21.3, PDE4C, LY9, TMPRSS2, RABL3, HMGB1P35, DNHD1, ZNF28, MED6, ITGAD, IGHVII-20-3, ZNF670-ZNF695, ANKRD36BP2, HNF4G, TERB1, OGFOD3, LEO1, AKNA, FAM3B, BLVRA, SAMD5, NFATC2IP,
NARF, KRT42P, CLCN2, FSD1, AC013474.4, GMFG, TF, TSGA13, TSPAN5, TOMM7, RP11-7D5.2, TAX1BP1, CRX, CCDC190, SERF1B, PPP1R2, NCR1, CLK4, SPECC1L-ADORA2A, PRPF38A, FAR2P2, RPS2P55, EPC1, ICAM2, KLK11,
ZNF717, PNPT1, HVCN1, RP11-409K20.7, AC007395.4, XKR5, WHAMMP2, RAB40B, RP11-390M11.1, DAPL1, SPATA21, FAM161A, TRIM36, RNF216, RP11-170N16.1, INSYN1, NXNL2, RANP5, UBE2Q2P2, SCAI, ZNF850, EFCAB10, CTD-2313J17.3, ZNF506, MRPS17P1,
TLCD2, MRPL41, COP1P1, MYL10, RP11-10A2.1, ZNF141, POLR3KP2, TUBD1, COA5, LYPD5, PAPOLG, PIGL, LIMS1, NSMCE2, SELENOW, PHACTR4, NDUFAF5, AIRE, RP11-425L10.1, RP11-1281K21.2, BTNL9, ZNHIT3, RP11-266L9.1, KIAA1217, ZNF813,
ACY1, SNX18P1Y, CALN1, A2ML1, ZNF417, RP11-820K3.3, ELP4, CLEC7A, ZNF257, EXPH5, LCMT1, CTC-451P13.1, TRPM8, ZNF562, TMEM231, DPH1, DDX50P1, ATP5F1AP8, TM2D1, ZNF99, IGSF6, SPDYE19P, SKAP2, ZNF585B, ALPK1,
PAAF1, NIPAL1, CAMLG, PIGA, TMEM170B, PHLPP1, OLAH, DNAJC5, TNPO1, TUBB7P, RP11-288H12.3, NSUN6, CTB-134H23.3, SSTR2, ECD, IFNAR2, CYCSP39, ZNF714, NPIPA3, NR2C1, MOCS3, TMEM192, RPS2P46, RP13-313G19.2, UNGP1
